Set: PCI38
Species: Homo sapiens
Database: Harmonizome dataset DepMap CRISPR Gene Dependency
Description: Oral Cavity Squamous Cell Carcinoma cell line (Cancer Dependency Map)
Link: https://depmap.org/portal/cell_line/ACH-002296
Set type: cell line
Association: gene-cell line associations by sensitivity of cell line to gene knockdown
Measurement: relative cell proliferation

Genes (589):
USP31, ZCCHC14, ABCB4, TRIM15, TRIM10, LTB, PPT2, TCEANC2, TAC3, MORC1, SPPL3, PAPSS1, METAP1D, GSK3B, TMT1B, IFI6, POR, TRMT10A, MARF1, GAL, TRIM31, PRG2, GDAP1, IGSF23, NPC1,
AASDH, ORMDL2, SHROOM1, INHBC, AIF1, NCR3, NOTCH4, TMEM150C, SUOX, AMER3, GIT1, ZFHX2, ITGA7, ACBD6, SLC32A1, KCNIP3, BAG6, KMT2E, HEPACAM2, NPAS4, SNTG1, IL5, MYO1A, CD2, MAPDA,
FKBPL, CEACAM8, ACKR5, VPS35L, KRT23, TIAL1, TBC1D8, TM4SF4, ERCC6, PPP2R5E, INIP, HPS5, CRLF3, ZNF652, HSD17B6, OTOA, GCNA, CKM, NAALADL1, C12orf75, ZNF430, GLI1, NANOS2, SNX17, TMEM270,
ANGPT1, KRT38, FUT3, CFAP263, ADAP1, XKR9, ZBTB39, CCT6B, SCGB2A1, SRCIN1, ZNF33A, RNASE13, MICB, STAU2, MICU2, CNIH2, PAFAH2, TAPT1, ZNF823, POU4F3, ORC2, CAPRIN1, MESD, GTF2IRD1, SVIP,
C14orf119, ATPAF2, LIN28A, HOXC4, JTB, SYT12, CCL24, ELAPOR1, FIG4, SOX2, KHSRP, MRPL42, MOV10, PDZD9, RASGRP2, AAAS, ITGA3, EDF1, CLEC4C, DNAJC7, CFB, CNTD1, SMURF2, ATP6V1B1, PPHLN1,
SLC10A4, ARMH1, MYH11, FAM222B, TENT5C, HIP1, ADAM21, TBC1D30, RNF41, STAT1, SLC7A10, CDC42BPG, RCE1, G6PD, RHOT1, RORC, LRRC55, EPGN, TM2D1, ESYT1, YIF1A, NFKBIA, CD82, ITPR2, STYXL1,
STAC3, CYFIP1, GNL1, MPEG1, POU2F1, KLF17, TMIGD1, PNMA8B, MED16, GDF2, B4GALT2, KRT28, ORM2, ERC2, HAO2, HOXC9, NKTR, SLC29A2, TGIF1, ANKRD34B, FOSL2, EVI2B, CHST8, TDP2, C1orf74,
PPME1, KIF5A, GLG1, C11orf24, TEKT4, DCAF11, TRAF3IP3, DHRS1, CFAP97, CLEC12B, CLEC16A, MDH2, HNRNPF, NUDCD1, GAS2L2, RBFA, SH3GLB1, ELL2, BCL10, DCP2, PLA2R1, MLXIPL, GDF5, CDHR3, AGAP2,
H4C9, ZNF341, TSC1, NABP2, MYO18A, DYDC1, TAS2R10, SLC2A10, PARP11, NSUN7, LRRD1, NRDC, IREB2, IFT81, FBN3, H3-4, CPNE1, GOSR1, TOP6BL, RNF123, MTIF2, ALDH3A2, PALD1, BCL2L15, RNASE3,
FUBP1, MARCO, NRXN2, ZNF560, CEP135, DACH2, SNAI2, RIPK3, PMEL, CSRP1, MYH4, TIGD3, COL13A1, ZNF483, CDK5R1, WNT1, SPN, PGLYRP1, MPHOSPH6, EXOC2, KCNQ4, CKAP4, CATSPERH, HIKESHI, SLC47A1,
PLAC8L1, PARP2, LTA, KMT2B, PRG3, GPHA2, IL37, TMEM132E, AVIL, BNIPL, ERBB3, IRF9, CCDC179, SAMHD1, MRGPRD, ABCC11, MIP, CAMSAP3, PQBP1, PTH, LMOD1, TRIM26, CCL26, TNF, CCDC51,
BAZ1B, JKAMP, MPHOSPH8, CCL1, ZBTB12, SYPL2, ITGB1, TP63, SLFN14, SANBR, CATSPER2, REG1B, GPR17, MRPL11, IL31RA, DNAJC19, TET3, KLHL22, CHDH, C17orf75, ALG5, MDH1B, HOXC6, GGNBP2, CETN2,
CTSW, HOXC12, NFATC4, SFTPB, ZPBP2, FNDC7, TBX10, EXTL3, BOLA3, RBM5, EIF3K, CACNA1S, AMBRA1, HCCS, SYNRG, RAPGEF1, ARL9, HNRNPUL2, CALCOCO1, ARPC1B, ATL1, VPS26A, AP1G2, KIAA0825, ALG6,
ZFAND1, TAGLN3, H4C4, B3GNT1, MYEOV, DAG1, HLA-DOA, GLYCTK, ACTR5, ZC3H4, SYT10, KRTAP1-5, SKIC2, FOXA3, HOXC8, ANO1, AFP, ARID4B, INSIG2, POC1A, DNAJC2, LRRC37B, GJD2, COX16, CCL23,
KDM1A, GLMN, ZNF808, FAM227B, AZIN2, RDM1, MORC2, BEX4, SOWAHA, C3orf52, PCDHA4, AOC2, LEMD2, IGSF10, SMIM17, MYO7B, EYA3, GNLY, ARID5A, RCOR2, MRPL51, PALMD, GSAP, STX8, TADA2B,
IER3IP1, TEKT2, CAB39, GATAD1, ANKRD23, TIMM17A, LIN7C, ASIC1, DNAJC14, TSC2, TMEM242, EPB41L2, NGRN, PYGM, ELAVL3, PC, TFB1M, APOC2, AQP6, ARHGAP5, ZNF284, PPP2R2A, TRMT6, TEAD1, SYCP2L,
ANO3, MOCOS, GLUL, SLC4A5, CCDC93, UBAP2L, ZNF221, REXO2, PPP1R16B, MLLT6, LCMT1, CFAP57, RGSL1, RTN4IP1, SPTB, THRAP3, CXCL5, RASL10B, G3BP1, CLCF1, IKZF4, SAMD4B, COL2A1, DLGAP5, CLCC1,
OTUD3, TFAP4, VPS26C, VMA21, QSER1, APOA2, GBP4, SAP130, CHRNA9, CSTA, HSPA14, SP7, CASTOR2, ADAM2, TPCN2, ADAP2, PFDN4, NFE2L2, NEU1, LARP1, SLC30A9, TSFM, MRPL44, RDH5, CNEP1R1,
TNIP3, DTD2, RNF38, ADAT2, MED23, COL8A2, PTDSS1, TSBP1, LRFN1, DNAJC5B, TBC1D26, QPRT, LIN54, NUP35, CAMLG, PALS2, ZFP36L1, MRPS15, STRIP1, QRICH1, ADCY4, OLA1, UBA6, IMMT, MTO1,
EGFR, PCDHB2, CDCA3, ZBTB34, ZNF681, HNRNPD, TCP11, ZFHX3, SLCO3A1, SCMH1, VIP, LRTM1, SULT1C3, LELP1, ZFP62, MMP14, TUFM, ZNF224, TMC5, WFDC6, RRAS2, SACK1H, APC, PDZK1IP1, ASNS,
PNPLA8, OMG, GUCY2D, GPR21, SLC43A3, INHBE, ZNF30, ZZZ3, DHX30, AIFM3, NFATC2IP, ZNF311, LRP6, WDR4, ASCC3, OCIAD1, REEP2, TSR3, FANCM, VTN, MRM2, TAF13, MTRF1, GRIN2A, TM9SF2,
ELOF1, NAA35, TRMT1L, MYH6, NME6, PYURF, LRRN4CL, LAPTM5, CRISP1, SLC13A3, BIRC6, EHMT2, IGSF6, ANKRD52, ZNF229, OSR2, TRMT61A, DDX28, SMYD5, TMEM167A, CPA6, CCP110, IGF1R, NIPBL, H4C5,
ARPP19, KLHL2, LYPD4, MAPK14, CCL16, REV3L, ST3GAL5, NEB, SCTR, ARF1, KRTAP19-6, NPR2, CSDE1, DCAF4L1, GJB2, GATC, VPS45, UCHL5, PTGDR, ORAI2, ADGRB2, TMEM11, PSAP, LSM14A, GPR171,
F11R, PPP1R3E, SLC25A26, DYNC2LI1, RBSN, TRNAU1AP, UPF3B, DCLK1, E2F1, RASGRP4, NOTCH2, HS2ST1, CCDC191, ZDHHC18
